# PMC10607277__F9

Organism: Homo sapiens
Source: Harmonizome dataset PFOCR Pathway Figure Associations 2024
Set type: pathway
Association: protein-pathway associations extracted from figures in published literature
Measurement: association by literature curation

Compound–disease–therapeutic targets-core pathways network; red triangles represent diseases, blue triangles represent compounds, purple ovals represent pathways, and green ovals represent targets (Pathway Figure Optical Character Recognition, )

Genes (21):
RELA, NOS3, HSPA8, GSK3B, BCL2, PRKCB, CDK4, PTK2, MAPKAPK2, ESR1, HDAC2, JAK2, IL1B, HSP90AA1, MMP1, CDK2, HSP90AB1, RAC1, MMP3, BCL2L1, FOXO1

Study: PMC10607277
Link: https://pfocr.wikipathways.org/figures/PMC10607277__F9.html
